GO0006024 glycosaminoglycan biosynthetic process
Homo sapiens, miEAA, miRWalk GO mature

microRNAs (41):
hsa-let-7b-5p, hsa-let-7e-5p, hsa-miR-1-3p, hsa-miR-10b-5p, hsa-miR-1226-3p, hsa-miR-124-3p, hsa-miR-128-3p, hsa-miR-1301-3p, hsa-miR-142-3p, hsa-miR-149-5p, hsa-miR-152-3p, hsa-miR-155-5p, hsa-miR-15a-5p, hsa-miR-16-5p, hsa-miR-18a-5p, hsa-miR-192-5p, hsa-miR-193b-3p, hsa-miR-19b-3p, hsa-miR-20a-5p, hsa-miR-21-5p, hsa-miR-215-5p, hsa-miR-218-5p, hsa-miR-219a-5p, hsa-miR-24-3p, hsa-miR-26b-5p,
hsa-miR-296-3p, hsa-miR-30a-5p, hsa-miR-30b-5p, hsa-miR-320a-3p, hsa-miR-331-3p, hsa-miR-335-5p, hsa-miR-34a-5p, hsa-miR-361-5p, hsa-miR-375-3p, hsa-miR-484, hsa-miR-615-3p, hsa-miR-663a, hsa-miR-9-5p, hsa-miR-92a-3p, hsa-miR-93-5p, hsa-miR-98-5p
